Organism: Homo sapiens
Source: Enrichr library GO Biological Process 2026
Set type: genes annotated to a Gene Ontology biological process
Resource: http://www.geneontology.org/

Genes (44):
LILRB4 LST1 SDC4 CEBPB HLA-E RIPOR2 HLA-G HLA-DRB1 CTLA4 FCGR2B PLA2G2A LILRB1 PLA2G2D TNFRSF14 CD86 DLG5 PLA2G2F PDCD1LG2 TYROBP PLA2G5 MNDA ARG1 LILRB2 CDKN2A GLMN
ATM CD274 SOX11 VSIG4 SPN IL4I1 TNFRSF21 SFTPD CD80 FOXP3 GPNMB BTLA PTPN11 RC3H1 IL10 VTCN1 CR1 CD300A TNFRSF13B

Gene set: Negative Regulation of Lymphocyte Proliferation (GO:0050672)
